GO term: negative regulation of phospholipid biosynthetic process
Species: Gallus gallus
Database: Gene Ontology annotations
Description: Any process that stops, prevents, or reduces the frequency, rate or extent of the chemical reactions and pathways resulting in the formation of phospholipids.
Identifier: GO:0071072
Synonyms: down regulation of phospholipid biosynthetic process; down-regulation of phospholipid biosynthetic process; downregulation of phospholipid biosynthetic process; negative regulation of phospholipid anabolism; negative regulation of phospholipid biosynthesis; negative regulation of phospholipid formation
Parent terms: is a negative regulation of lipid biosynthetic process; is a regulation of phospholipid biosynthetic process; is a negative regulation of phospholipid metabolic process
Regulates: negatively regulates phospholipid biosynthetic process
Aspect: biological process
Evidence codes: IEA electronic annotation

Genes annotated directly (1):
- ABCA2 (ATP binding cassette subfamily A member 2): involved in, IEA
